# Systemic Lupus Erythematosus, With Pericarditis

Organism: Homo sapiens
Source: miEAA, HMDD precursor

microRNAs (2):
hsa-mir-629, hsa-mir-525
